# GMP synthase (glutamine-hydrolyzing) activity

Organism: Nakaseomyces glabratus CBS 138
Source: Gene Ontology annotations
Aspect: molecular function
Evidence codes: IEA electronic annotation

Catalysis of the reaction: ATP + XMP + L-glutamine + H2O = AMP + diphosphate + GMP + L-glutamate + 2H+.

Genes annotated directly (1):
- CAGL0L05676g: enables, IEA

Identifier: GO:0003922
Parent terms: is a carbon-nitrogen ligase activity, with glutamine as amido-N-donor
